Organism: Mus musculus
Source: miEAA, NPInter mature

microRNAs (33):
mmu-miR-29c-3p, mmu-miR-466f-3p, mmu-miR-770-3p, mmu-miR-221-3p, mmu-miR-500-3p, mmu-miR-381-3p, mmu-miR-767, mmu-miR-297a-3p, mmu-miR-1952, mmu-miR-501-3p, mmu-miR-466b-3p, mmu-miR-297c-3p, mmu-miR-297b-3p, mmu-miR-29a-3p, mmu-miR-467e-3p, mmu-miR-466e-3p, mmu-miR-467d-3p, mmu-miR-466c-3p, mmu-miR-467b-3p, mmu-miR-1928, mmu-miR-1199-5p, mmu-miR-669m-3p, mmu-miR-207, mmu-miR-29b-3p, mmu-miR-467f,
mmu-miR-466d-3p, mmu-miR-222-3p, mmu-miR-467a-3p, mmu-miR-302a-3p, mmu-miR-467g, mmu-miR-124-3p, mmu-miR-466a-3p, mmu-miR-139-3p

microRNA set: Lonrf1
